Compound: NVP-BHG712 (part 1 of 2)
Species: Homo sapiens
Database: Probes & Drugs

Targets (1266):
- TP53RK: biochemical pActivity 5.46
- ABCD3: biochemical pActivity 5.71
- MSN: biochemical pActivity 4.97
- CCT5 (chaperonin containing TCP1 subunit 5): biochemical pActivity 9.67
- HNRNPDL: biochemical pActivity 7.16
- COPG1: biochemical pActivity 6.78
- SSRP1: biochemical pActivity 8.65
- VDAC1: biochemical pActivity 8.05
- RNPEP: biochemical pActivity 6.18
- TNPO1: biochemical pActivity 5.42
- NDUFV2: biochemical pActivity 6.24
- SYK: biochemical pActivity 5.49
- TMCO1: biochemical pActivity 7.66
- EPHA7: biochemical pActivity 4.9
- TRAP1: biochemical pActivity 5.12
- TSPO: biochemical pActivity 6.99
- CS: biochemical pActivity 4.54
- CDK5: biochemical pActivity 5.58
- ABCE1: biochemical pActivity 4.86
- SEPTIN7: biochemical pActivity 5.48
- CCT4: biochemical pActivity 5.79
- NARS1: biochemical pActivity 7.55
- CLTC: biochemical pActivity 7.72
- G6PD: biochemical pActivity 4.09
- HDAC2: biochemical pActivity 4.72
- HSPA1A: biochemical pActivity 6.79
- DDOST: biochemical pActivity 6.77
- HSPA5: biochemical pActivity 5.73
- ECI1: biochemical pActivity 5.3
- SRC: biochemical pActivity 5.88
- CIP2A: biochemical pActivity 4.9
- PPP2R1A: biochemical pActivity 5.7
- TIAL1: biochemical pActivity 6.1
- GNAI2: biochemical pActivity 6.51
- FIBP: biochemical pActivity 5.75
- DHX9: biochemical pActivity 6.95
- MTCH2 (mitochondrial carrier 2): biochemical pActivity 7.55
- MAPK15: biochemical pActivity 7.89
- AHCY: biochemical pActivity 5.31
- RAB6A: biochemical pActivity 4.47
- CLIC4: biochemical pActivity 6.62
- TBKBP1: biochemical pActivity 5.04
- CDC23 (cell division cycle 23): biochemical pActivity 7.27
- GCDH: biochemical pActivity 5.19
- PSME2 (proteasome activator subunit 2): biochemical pActivity 5.97
- P4HB (prolyl 4-hydroxylase subunit beta): biochemical pActivity 5.37
- AHSA1 (activator of HSP90 ATPase activity 1): biochemical pActivity 4.35
- CNOT1: biochemical pActivity 7.16
- PDCD10: biochemical pActivity 8.67
- GHITM (growth hormone inducible transmembrane protein): biochemical pActivity 8.05
- COXFA4: biochemical pActivity 4.87
- ULK3: biochemical pActivity 5.79
- PHKG2 (phosphorylase kinase catalytic subunit gamma 2): biochemical pActivity 6.86
- MFAP1: biochemical pActivity 4.26
- XPOT: biochemical pActivity 5.92
- SLC2A1: biochemical pActivity 5.73
- VPS51: biochemical pActivity 5.28
- GAPVD1: biochemical pActivity 5.13
- NDUFS2: biochemical pActivity 7.34
- USP39: biochemical pActivity 4.18
- KIF2C: biochemical pActivity 7.7
- AARS1: biochemical pActivity 8.43
- RET: biochemical pActivity 5.65
- SRP68: biochemical pActivity 5.39
- H4C1: biochemical pActivity 5.39
- SEPTIN9: biochemical pActivity 5.06
- PSMC1: biochemical pActivity 4.04
- TGFBR2: biochemical pActivity 4.57
- INSR: biochemical pActivity 6.91
- DLD: biochemical pActivity 4.95
- COX5B: biochemical pActivity 4.45
- RECQL: biochemical pActivity 7.55
- SURF4: biochemical pActivity 7.77
- IPO9: biochemical pActivity 4.72
- OSGEP (O-sialoglycoprotein endopeptidase): biochemical pActivity 5.14
- ACACA: biochemical pActivity 4.79
- EIF2AK1: biochemical pActivity 4.63
- WASHC4: biochemical pActivity 7.72
- ADCK1: biochemical pActivity 5.63
- HMGB1: biochemical pActivity 5.52
- HCFC1: biochemical pActivity 5.85
- TAOK1: biochemical pActivity 5.13
- NDUFA13 (NADH:ubiquinone oxidoreductase subunit A13): biochemical pActivity 6.67
- ADRM1 (ADRM1 26S proteasome ubiquitin receptor): biochemical pActivity 5.15
- DCX: biochemical pActivity 6.27
- RPS25: biochemical pActivity 5.58
- PHF6: biochemical pActivity 5.7
- CSNK1G1: biochemical pActivity 6.63
- TNIK: biochemical pActivity 4.63
- MAPK9: biochemical pActivity 7.39
- NCBP1: biochemical pActivity 9.1
- ATP5MF: biochemical pActivity 7.68
- DYNC1LI1: biochemical pActivity 7.61
- GPI: biochemical pActivity 5.34
- CSNK2B: biochemical pActivity 6.96
- LRPPRC: biochemical pActivity 6.95
- CAPZB: biochemical pActivity 5.05
- CDK2: biochemical pActivity 7.6
- NR3C1: biochemical pActivity 4.41
- ASS1: biochemical pActivity 5.3
- HSP90AA1: biochemical pActivity 6.76
- PAG1: biochemical pActivity 5.08
- RPS10: biochemical pActivity 7.38
- AIMP1: biochemical pActivity 4.78
- EPHA8: biochemical pActivity 8.92; cellular pActivity 8.92
- TFRC (transferrin receptor): biochemical pActivity 7.0
- NACA: biochemical pActivity 7.04
- PRKCI: biochemical pActivity 6.76
- MCCC2: biochemical pActivity 4.6
- CFAP410 (cilia and flagella associated protein 410): biochemical pActivity 4.39
- HNRNPM: biochemical pActivity 5.07
- PARL: biochemical pActivity 8.35
- CDKL5: biochemical pActivity 8.84
- CCNE1: biochemical pActivity 7.13
- CCNA2: biochemical pActivity 5.38
- ATP1A1: biochemical pActivity 8.17
- NME1: biochemical pActivity 5.12
- PPM1G: biochemical pActivity 6.36
- SDHA: biochemical pActivity 6.92
- KRTCAP2: biochemical pActivity 6.78
- STRADA: biochemical pActivity 7.7
- ANXA6: biochemical pActivity 5.05
- HSPA4: biochemical pActivity 5.5
- MSH6: biochemical pActivity 4.43
- RBX1: biochemical pActivity 5.53
- COG5 (component of oligomeric golgi complex 5): biochemical pActivity 5.14
- ILK: biochemical pActivity 4.24
- EPHB4: biochemical pActivity 8.37; cellular pActivity 8.52
- SRSF9: biochemical pActivity 8.14
- CAMKK2: biochemical pActivity 7.13
- PRKAG1: biochemical pActivity 5.7
- HAT1: biochemical pActivity 6.74
- PLK4: biochemical pActivity 7.05
- MT-ATP6: biochemical pActivity 6.17
- CDK1: biochemical pActivity 5.58
- RPS18: biochemical pActivity 5.55
- STK10: biochemical pActivity 5.59
- SFN: biochemical pActivity 8.52
- MINK1: biochemical pActivity 5.2
- DDAH1: biochemical pActivity 4.21
- RFC5: biochemical pActivity 6.23
- ALYREF: biochemical pActivity 4.15
- TEX264: biochemical pActivity 5.3
- CAPZA2: biochemical pActivity 5.52
- ABL1 (ABL proto-oncogene 1, non-receptor tyrosine kinase): biochemical pActivity 5.91
- DYRK1A: biochemical pActivity 7.02
- MAPK14: biochemical pActivity 6.29
- COPS2: biochemical pActivity 4.61
- FARSB: biochemical pActivity 7.01
- DDR2: biochemical pActivity 6.38
- RARS1: biochemical pActivity 6.05
- RPS16: biochemical pActivity 7.3
- CDC7: biochemical pActivity 8.93
- PLK1: biochemical pActivity 5.95
- ERLIN2: biochemical pActivity 4.49
- SEC61B: biochemical pActivity 4.94
- RPS20: biochemical pActivity 6.43
- DERL1: biochemical pActivity 4.86
- RFC1: biochemical pActivity 6.88
- TM9SF3: biochemical pActivity 5.38
- ZW10: biochemical pActivity 5.54
- HNRNPU: biochemical pActivity 7.71
- OGDH: biochemical pActivity 7.61
- RPS6KA1: biochemical pActivity 5.24
- GLG1: biochemical pActivity 5.18
- PPP4R3A: biochemical pActivity 7.48
- FAR1: biochemical pActivity 5.33
- PKN1: biochemical pActivity 6.26
- COPB1: biochemical pActivity 6.09
- TIMCC: biochemical pActivity 7.51
- NOP2 (NOP2 nucleolar protein): biochemical pActivity 9.69
- SF3B3: biochemical pActivity 4.86
- STMN1: biochemical pActivity 4.91
- PRKD2: biochemical pActivity 6.49
- CNN2: biochemical pActivity 4.07
- CEBPZ: biochemical pActivity 5.49
- P4HA1: biochemical pActivity 6.29
- SPATS2L: biochemical pActivity 7.38
- MKI67: biochemical pActivity 5.33
- SPTBN1: biochemical pActivity 5.79
- LUC7L2: biochemical pActivity 5.75
- CCT8: biochemical pActivity 7.73
- CARM1: biochemical pActivity 6.49
- DDX18: biochemical pActivity 7.61
- CCT6A: biochemical pActivity 5.26
- ATP5PD: biochemical pActivity 7.14
- RPL10: biochemical pActivity 7.12
- RPS17: biochemical pActivity 4.66
- DDX3X: biochemical pActivity 5.52
- CSE1L (chromosome segregation 1 like): biochemical pActivity 5.71
- TYK2: biochemical pActivity 4.44
- KDM1A: biochemical pActivity 9.43
- IPO7: biochemical pActivity 6.55
- DNAJC9: biochemical pActivity 5.06
- CDS2: biochemical pActivity 5.36
- NONO: biochemical pActivity 5.5
- LRRC47: biochemical pActivity 7.68
- DDX5: biochemical pActivity 5.94
- SRSF7: biochemical pActivity 8.12
- ATP5PB: biochemical pActivity 4.94
- RBM14: biochemical pActivity 4.91
- GSKIP: biochemical pActivity 7.61
- SAV1: biochemical pActivity 4.93
- DHX15: biochemical pActivity 6.43
- ARHGEF1: biochemical pActivity 5.77
- LYAR: biochemical pActivity 5.36
- EEF1G: biochemical pActivity 7.94
- DIAPH1: biochemical pActivity 8.28
- CCNB2: biochemical pActivity 5.66
- PRRC2C: biochemical pActivity 6.61
- PLEC: biochemical pActivity 4.92
- CSNK2A2: biochemical pActivity 5.5
- RNF213: biochemical pActivity 4.27
- SLC7A1: biochemical pActivity 5.39
- DDX21 (DExD-box helicase 21): biochemical pActivity 6.42
- HINT1 (histidine triad nucleotide binding protein 1): biochemical pActivity 8.26
- SUCLA2: biochemical pActivity 5.3
- RPL24: biochemical pActivity 4.99
- CTCF: biochemical pActivity 5.7
- VPS35: biochemical pActivity 4.8
- RPL13: biochemical pActivity 4.86
- SEC23A: biochemical pActivity 5.38
- GRB2: biochemical pActivity 7.48
- GATAD2A: biochemical pActivity 5.46
- PDHX: biochemical pActivity 7.32
- PRKAR2A: biochemical pActivity 5.08
- TALDO1: biochemical pActivity 4.46
- SMC3: biochemical pActivity 7.36
- HNRNPC: biochemical pActivity 6.9
- PSMA7: biochemical pActivity 4.03
- SRPRA: biochemical pActivity 4.4
- PYGB (glycogen phosphorylase B): biochemical pActivity 7.4
- PCBP1: biochemical pActivity 4.89
- NES: biochemical pActivity 7.82
- ARHGEF2 (Rho/Rac guanine nucleotide exchange factor 2): biochemical pActivity 5.02
- MTREX: biochemical pActivity 6.41
- CYC1: biochemical pActivity 9.26
- LDHB: biochemical pActivity 8.08
- TXNRD1: biochemical pActivity 4.49
- NUP93 (nucleoporin 93): biochemical pActivity 5.49
- TEKT1: biochemical pActivity 4.36
- HNRNPH3: biochemical pActivity 8.37
- KNTC1: biochemical pActivity 4.85
- TARDBP: biochemical pActivity 6.09
- PIK3CB: biochemical pActivity 8.79
- GSK3A: biochemical pActivity 8.74
- HMGB2: biochemical pActivity 4.95
- PKN2: biochemical pActivity 7.1
- BCAS2: biochemical pActivity 8.72
- DBNL: biochemical pActivity 6.88
- CSNK1D: biochemical pActivity 5.07
- COPB2: biochemical pActivity 7.77
- SRSF2: biochemical pActivity 4.53
- FER: biochemical pActivity 7.9
- AP1M1: biochemical pActivity 7.26
- CORO1A: biochemical pActivity 4.78
- FYN: biochemical pActivity 5.75
- AIMP2: biochemical pActivity 8.27
- EPRS1: biochemical pActivity 7.49
- PAK4: biochemical pActivity 5.24
- NUAK2: biochemical pActivity 6.0
- GRK2: biochemical pActivity 4.99
- PSMA3: biochemical pActivity 4.58
- APEH: biochemical pActivity 7.63
- CTSC: biochemical pActivity 7.95
- USP10: biochemical pActivity 5.36
- CABLES1: biochemical pActivity 6.26
- ACTL6A: biochemical pActivity 5.49
- MAP2K1: biochemical pActivity 8.44
- ACOX1: biochemical pActivity 4.82
- PRDX4: biochemical pActivity 5.56
- RICTOR: biochemical pActivity 4.99
- TOP2B: biochemical pActivity 5.5
- HSPB1: biochemical pActivity 4.96
- TESK1: biochemical pActivity 10.07
- TUBGCP3: biochemical pActivity 4.99
- ENO1: biochemical pActivity 5.36
- CIAPIN1 (cytokine induced apoptosis inhibitor 1): biochemical pActivity 7.17
- XRCC5: biochemical pActivity 7.58
- HNRNPR (heterogeneous nuclear ribonucleoprotein R): biochemical pActivity 6.59
- CSTB: biochemical pActivity 5.16
- SRSF1: biochemical pActivity 5.04
- GOT1: biochemical pActivity 5.17
- THOC2 (THO complex subunit 2): biochemical pActivity 5.08
- HACD3: biochemical pActivity 6.68
- TGFBR1: biochemical pActivity 9.57
- CCNB1: biochemical pActivity 6.8
- YES1: biochemical pActivity 5.97
- BPHL: biochemical pActivity 4.88
- CPNE4: biochemical pActivity 8.06
- FKBP1A: biochemical pActivity 4.03
- PIM2: biochemical pActivity 4.91
- RPL3: biochemical pActivity 5.58
- HCK: biochemical pActivity 4.94
- EPHA3 (EPH receptor A3): biochemical pActivity 9.52; cellular pActivity 9.52
- EIF3I: biochemical pActivity 6.97
- VGF: biochemical pActivity 5.65
- PRMT5: biochemical pActivity 4.74
- LARP7 (La ribonucleoprotein 7, transcriptional regulator): biochemical pActivity 4.86
- AP2S1: biochemical pActivity 6.17
- FEN1: biochemical pActivity 5.05
- ATAD3B: biochemical pActivity 7.1
- COPE: biochemical pActivity 6.1
- COG7: biochemical pActivity 7.75
- SEC24C: biochemical pActivity 7.94
- TAP1: biochemical pActivity 7.2
- CALU: biochemical pActivity 5.76
- RPS3A: biochemical pActivity 5.61
- COQ8A: biochemical pActivity 6.46
- CAD: biochemical pActivity 8.58
- ABCF2: biochemical pActivity 5.26
- PSMC5: biochemical pActivity 5.13
- EIF3B: biochemical pActivity 5.01
- TUBB: biochemical pActivity 5.61
- MRE11: biochemical pActivity 5.59
- ULK1: biochemical pActivity 5.62
- DDX24: biochemical pActivity 5.53
- SPCS2: biochemical pActivity 6.04
- CCDC22: biochemical pActivity 5.9
- ANP32A: biochemical pActivity 5.64
- IARS1: biochemical pActivity 7.03
- MAL2: biochemical pActivity 6.75
- ROCK1: biochemical pActivity 5.0
- PRKACG: biochemical pActivity 6.2
- SFPQ: biochemical pActivity 5.19
- SNX9: biochemical pActivity 6.31
- CSK: biochemical pActivity 5.61
- RTN3: biochemical pActivity 4.47
- FAU: biochemical pActivity 6.25
- RPS7: biochemical pActivity 5.65
- MED23: biochemical pActivity 5.31
- PSMA6: biochemical pActivity 5.44
- RFC3: biochemical pActivity 6.32
- CKAP4: biochemical pActivity 8.26
- DDX39B: biochemical pActivity 4.73
- TMEM33: biochemical pActivity 5.31
- PAK2: biochemical pActivity 4.71
- PRDX1: biochemical pActivity 7.34
- GSTK1: biochemical pActivity 5.16
- ESYT2: biochemical pActivity 7.39
- PMPCB (peptidase, mitochondrial processing subunit beta): biochemical pActivity 4.98
- PSMD3: biochemical pActivity 5.21
- STT3A: biochemical pActivity 5.95
- FARSA (phenylalanyl-tRNA synthetase subunit alpha): biochemical pActivity 7.38
- LCK: biochemical pActivity 6.22
- BAG2 (BAG cochaperone 2): biochemical pActivity 7.75
- TUBA1C: biochemical pActivity 8.29
- MIA3: biochemical pActivity 5.49
- CHD4: biochemical pActivity 8.72
- RPL36: biochemical pActivity 4.98
- FXR1: biochemical pActivity 8.02
- NEK3: biochemical pActivity 5.45
- MRTO4: biochemical pActivity 4.97
- EIF6: biochemical pActivity 5.52
- SMC2: biochemical pActivity 5.25
- ATIC: biochemical pActivity 5.47
- MAP2K2: biochemical pActivity 7.9
- TEX10: biochemical pActivity 4.75
- VCL: biochemical pActivity 6.45
- ACAD11: biochemical pActivity 6.65
- WEE1: biochemical pActivity 7.71
- OSBPL8: biochemical pActivity 6.89
- KDELR2: biochemical pActivity 6.96
- SYNCRIP: biochemical pActivity 7.65
- POLD3: biochemical pActivity 8.8
- MIDEAS: biochemical pActivity 4.89
- CTTN: biochemical pActivity 7.27
- PTK2B: biochemical pActivity 6.75
- IPO5: biochemical pActivity 8.35
- SUPT16H (SPT16 homolog, facilitates chromatin remodeling subunit): biochemical pActivity 8.34
- CEPT1: biochemical pActivity 8.4
- ERLIN1: biochemical pActivity 6.43
- EIF3H: biochemical pActivity 5.85
- RFT1 (RFT1 glycolipid translocator homolog): biochemical pActivity 5.95
- KPNB1: biochemical pActivity 5.43
- SLC43A3: biochemical pActivity 4.89
- MCM2: biochemical pActivity 5.47
- CPSF6: biochemical pActivity 4.83
- RPS8: biochemical pActivity 5.79
- ERH: biochemical pActivity 8.05
- TMEM94: biochemical pActivity 7.29
- MYL6: biochemical pActivity 5.24
- GANAB: biochemical pActivity 5.39
- EXOC4: biochemical pActivity 4.95
- LAMTOR3: biochemical pActivity 6.09
- HSPA8: biochemical pActivity 6.95
- MAP3K3: biochemical pActivity 5.09
- XPO7: biochemical pActivity 7.29
- XRCC6 (X-ray repair cross complementing 6): biochemical pActivity 7.45
- RPS6KB1: biochemical pActivity 4.8
- IPO8 (importin 8): biochemical pActivity 4.3
- RPL35: biochemical pActivity 4.19
- ATP1B1: biochemical pActivity 7.27
- PEX3: biochemical pActivity 7.99
- DCAF7: biochemical pActivity 6.0
- RPL15: biochemical pActivity 6.37
- CFL1: biochemical pActivity 5.14
- URB2: biochemical pActivity 5.54
- HCLS1: biochemical pActivity 7.52
- PCID2 (PCI domain containing 2): biochemical pActivity 5.72
- SLC25A11: biochemical pActivity 7.28
- PTK6: biochemical pActivity 5.54
- AKT2: biochemical pActivity 8.31
- MON2: biochemical pActivity 8.42
- PSMC3: biochemical pActivity 5.12
- ALG1: biochemical pActivity 5.96
- EIF3E: biochemical pActivity 4.61
- PLEKHG3: biochemical pActivity 9.5
- SSR3: biochemical pActivity 4.9
- TMEM43: biochemical pActivity 8.21
- SRP72: biochemical pActivity 8.12
- RBBP4: biochemical pActivity 4.96
- TUBA1B: biochemical pActivity 5.76
- BST2: biochemical pActivity 6.67
- H1-3: biochemical pActivity 4.99
- PIP4K2A: biochemical pActivity 7.02
- RPL10A: biochemical pActivity 6.24
- KRT18: biochemical pActivity 5.13
- KARS1: biochemical pActivity 6.12
- NQO2: biochemical pActivity 7.44
- ACVR2B: biochemical pActivity 5.5
- CCT3 (chaperonin containing TCP1 subunit 3): biochemical pActivity 7.19
- RPS15A: biochemical pActivity 8.19
- DDX20: biochemical pActivity 6.29
- UBR4 (ubiquitin protein ligase E3 component n-recognin 4): biochemical pActivity 8.44
- PSMD1: biochemical pActivity 7.86
- ATXN2L: biochemical pActivity 5.46
- TTC14: biochemical pActivity 5.72
- SF3B2: biochemical pActivity 8.16
- EEF1D: biochemical pActivity 5.76
- ESYT1 (extended synaptotagmin 1): biochemical pActivity 8.03
- RPS13: biochemical pActivity 5.66
- MYLK: biochemical pActivity 6.69
- EMC1: biochemical pActivity 6.54
- RPL12: biochemical pActivity 5.44
- ITPR1: biochemical pActivity 5.48
- ATP6V1H: biochemical pActivity 8.76
- JAK1: biochemical pActivity 8.29
- SSB: biochemical pActivity 5.71
- RPL21: biochemical pActivity 5.78
- HLA-C: biochemical pActivity 5.43
- INPPL1: biochemical pActivity 6.75
- TAP2: biochemical pActivity 4.99
- LONP1: biochemical pActivity 6.24
- HDGF: biochemical pActivity 8.31
- NANS: biochemical pActivity 4.41
- RPL19: biochemical pActivity 5.53
- SNRPD2: biochemical pActivity 4.37
- NUCLEOLIN: biochemical pActivity 5.55
- ARAF (A-Raf proto-oncogene, serine/threonine kinase): biochemical pActivity 5.09
- H1-4: biochemical pActivity 4.2
- CACYBP: biochemical pActivity 4.48
- SRP14: biochemical pActivity 4.69
- RPS6KA3: biochemical pActivity 8.42
- MAP3K1: biochemical pActivity 5.45
- MBOAT7: biochemical pActivity 5.47
- EXOSC10: biochemical pActivity 8.43
- CAPN1: biochemical pActivity 5.45
- CDC37: biochemical pActivity 5.45
- RPL23: biochemical pActivity 4.93
- NTRK1: biochemical pActivity 7.92
- SUCLG1: biochemical pActivity 7.25
- WARS1: biochemical pActivity 7.79
- RPS9: biochemical pActivity 4.97
- PPP6R1: biochemical pActivity 4.98
- FUS: biochemical pActivity 7.76
- PRKCB: biochemical pActivity 5.06
- YIPF5 (Yip1 domain family member 5): biochemical pActivity 5.71
- RPSA: biochemical pActivity 5.71
- DPYSL3: biochemical pActivity 6.45
- SYNGR2: biochemical pActivity 4.35
- ATP6V0C: biochemical pActivity 5.61
- VDAC2: biochemical pActivity 5.5
- RPS14: biochemical pActivity 5.28
- PAICS (phosphoribosylaminoimidazole carboxylase and phosphoribosylaminoimidazolesuccinocarboxamide synthase): biochemical pActivity 7.69
- EIF3J: biochemical pActivity 6.9
- GAPDH: biochemical pActivity 5.08
- EIF2A: biochemical pActivity 4.63
- ATP5MG: biochemical pActivity 5.58
- MAP3K5: biochemical pActivity 7.01
- PABPC4: biochemical pActivity 4.92
- TUBB2B: biochemical pActivity 6.62
- SF3B1: biochemical pActivity 5.55
- IGF1R: biochemical pActivity 7.93
- EBP: biochemical pActivity 7.83
- CHCHD3 (coiled-coil-helix-coiled-coil-helix domain containing 3): biochemical pActivity 7.57
- RAD50: biochemical pActivity 5.05
- CCT7: biochemical pActivity 4.3
- RNF5: biochemical pActivity 4.63
- RCC2: biochemical pActivity 4.04
- EMD: biochemical pActivity 4.34
- DCK: biochemical pActivity 5.3
- TIMM50: biochemical pActivity 5.45
- EWSR1: biochemical pActivity 4.27
- LIMK2: biochemical pActivity 5.77
- PDHA1: biochemical pActivity 7.04
- YWHAZ: biochemical pActivity 8.34
- PHGDH: biochemical pActivity 8.03
- ACTN4: biochemical pActivity 5.4
- INCENP (inner centromere protein): biochemical pActivity 5.52
- TUFM: biochemical pActivity 6.61
- NPM1: biochemical pActivity 8.08
- WDR12: biochemical pActivity 8.92
- RPL9: biochemical pActivity 5.89
- ANXA7: biochemical pActivity 4.66
- RO60 (Ro60, Y RNA binding protein): biochemical pActivity 5.66
- TUBB6: biochemical pActivity 5.6
- ARCN1: biochemical pActivity 5.62
- CLK1: biochemical pActivity 4.63
- AP1S1: biochemical pActivity 6.79
- RTCB: biochemical pActivity 4.51
- DDR1: biochemical pActivity 6.52
- GTF2I: biochemical pActivity 5.56
- RPL7A (ribosomal protein L7a): biochemical pActivity 5.59
- CANX: biochemical pActivity 5.25
- TXN: biochemical pActivity 4.88
- ILF2: biochemical pActivity 5.34
- MRPL21: biochemical pActivity 5.23
- GMDS: biochemical pActivity 4.55
- HM13 (histocompatibility minor 13): biochemical pActivity 5.0
- FECH: biochemical pActivity 5.54
- SIK3: biochemical pActivity 4.04
- PSMC6: biochemical pActivity 4.36
- PGAM5: biochemical pActivity 6.1
- ABL2: biochemical pActivity 6.46
- AURKB: biochemical pActivity 5.17
- PPIA: biochemical pActivity 6.4
- CALCOCO2: biochemical pActivity 6.18
- RACK1: biochemical pActivity 5.54
- PSMA1: biochemical pActivity 4.98
- NPEPPS: biochemical pActivity 7.06
- MLEC: biochemical pActivity 4.02
- MRPS28: biochemical pActivity 6.57
- TOP2A: biochemical pActivity 7.27
- AKR1D1: biochemical pActivity 7.14
- HSD17B12 (hydroxysteroid 17-beta dehydrogenase 12): biochemical pActivity 7.27
- CSPP1: biochemical pActivity 6.09
- EML4: biochemical pActivity 6.12
- RAD23B: biochemical pActivity 8.59
- IGF2BP1: biochemical pActivity 6.94
- LIMK1: biochemical pActivity 6.34
- CAMK4: biochemical pActivity 5.63
- HNRNPA3: biochemical pActivity 6.76
- DAZAP1: biochemical pActivity 7.04
- YIF1A: biochemical pActivity 7.52
- PHB2: biochemical pActivity 5.13
- HSPA1B: biochemical pActivity 6.79
- MCM7: biochemical pActivity 5.27
- CAMK2G: biochemical pActivity 7.42
- SLC1A5: biochemical pActivity 7.58
- C2CD5: biochemical pActivity 8.02
- INA: biochemical pActivity 7.07
- LRRFIP1: biochemical pActivity 5.46
- EIF2B4: biochemical pActivity 5.02
- TMT1A: biochemical pActivity 4.59
- ARPC3: biochemical pActivity 5.46
- CCT2: biochemical pActivity 7.75
- RTRAF (RNA transcription, translation and transport factor): biochemical pActivity 4.44
- LMNB1: biochemical pActivity 4.86
- FOXK1: biochemical pActivity 8.45
- SLC7A5: biochemical pActivity 5.65
- VAC14: biochemical pActivity 6.21
- TBCD: biochemical pActivity 8.34
- PEF1: biochemical pActivity 5.19
- YWHAB (tyrosine 3-monooxygenase/tryptophan 5-monooxygenase activation protein beta): biochemical pActivity 4.56
- EPHA4: biochemical pActivity 7.14; cellular pActivity 8.12
- EPHB2: biochemical pActivity 7.2; cellular pActivity 8.6
- MCM3: biochemical pActivity 6.5
- SND1: biochemical pActivity 4.63
- LBR: biochemical pActivity 5.24
- TSN: biochemical pActivity 4.42
- PGD: biochemical pActivity 4.54
- IRAK3: biochemical pActivity 6.24
- SAMM50: biochemical pActivity 6.11
- CILK1: biochemical pActivity 7.53
- DYNLL2: biochemical pActivity 7.09
- RPS4X: biochemical pActivity 7.53
- MIF: biochemical pActivity 8.72
- FASN: biochemical pActivity 7.42
- FANCI: biochemical pActivity 4.9
- MAPK1: biochemical pActivity 7.9
- TMED9: biochemical pActivity 4.17
- CMBL: biochemical pActivity 6.2
- EXOC1: biochemical pActivity 7.95
- PRKCQ: biochemical pActivity 8.59
- NUP155: biochemical pActivity 6.27
- HSPA9 (heat shock protein family A (Hsp70) member 9): biochemical pActivity 7.51
- KHDRBS1: biochemical pActivity 6.93
- AP3D1: biochemical pActivity 8.23
- STOML2: biochemical pActivity 7.7
- PRKCA: biochemical pActivity 6.96
- USP9X: biochemical pActivity 7.22
- LTN1: biochemical pActivity 4.55
- VARS1: biochemical pActivity 5.62
- PYGL: biochemical pActivity 8.62
- EIF4H: biochemical pActivity 4.04
- EPHA6: biochemical pActivity 6.58; cellular pActivity 6.58
- RPS28: biochemical pActivity 6.64
- U2AF1: biochemical pActivity 9.28
- HSD17B4 (hydroxysteroid 17-beta dehydrogenase 4): biochemical pActivity 5.87
- AAK1: biochemical pActivity 5.38
- VDAC3: biochemical pActivity 6.13
- ARFGEF1: biochemical pActivity 4.46
- MAPK8 (mitogen-activated protein kinase 8): biochemical pActivity 5.65
- VIM: biochemical pActivity 6.19
- CCNH: biochemical pActivity 7.38
- MAPKAPK2: biochemical pActivity 6.4
- STK16: biochemical pActivity 7.03
- HNRNPF: biochemical pActivity 4.64
- PRPF40A: biochemical pActivity 7.87
- LSG1: biochemical pActivity 9.28
- JUP: biochemical pActivity 4.64
- NCKAP1L: biochemical pActivity 4.38
- RAN: biochemical pActivity 5.37
- RPL5: biochemical pActivity 6.06
- ANP32B: biochemical pActivity 5.29
- TECR: biochemical pActivity 5.41
- HELZ: biochemical pActivity 8.03
- WASHC5 (WASH complex subunit 5): biochemical pActivity 9.47
- RER1: biochemical pActivity 4.11
- TELO2: biochemical pActivity 6.18
- CDK16: biochemical pActivity 5.43
- CRKL: biochemical pActivity 7.11
- NLK: biochemical pActivity 8.91
- PKM: biochemical pActivity 5.24
- PCMT1: biochemical pActivity 4.44
- CLTA: biochemical pActivity 6.26
- MAP2K6: biochemical pActivity 7.43
- SDC1: biochemical pActivity 5.82
- TEC: biochemical pActivity 7.9
- SLC25A13: biochemical pActivity 5.93
- IDH2: biochemical pActivity 8.73
- ATP5F1C: biochemical pActivity 5.5
- SLC16A3: biochemical pActivity 5.38
- EIF4A1: biochemical pActivity 7.62
- HYOU1: biochemical pActivity 4.43
- GDI2: biochemical pActivity 4.13
- ATXN10: biochemical pActivity 6.99
- HSD17B10: biochemical pActivity 4.58
